Organism: Mus musculus
Source: MSigDB 2026.2.Mm, GO biological process

Members (12):
Il17a Slc22a21 Neurod1 Arnt Il10ra Inava Ahr Sox9 Tlr4 Hspb1 Zfp830 Slc22a5

Gene list: GOBP_INTESTINAL_EPITHELIAL_STRUCTURE_MAINTENANCE
intestinal epithelial structure maintenance
Exact source: GO:0060729
